Organism: Caenorhabditis elegans
Source: WormEnrichr library Phenotypes WormBase 2018
Set type: genes associated with a phenotype

Genes (38):
bar-1, ins-32, dyf-2, che-2, dyf-9, daf-16, dyf-1, daf-6, osm-6, daf-9, R13H8.4, osm-1, dyf-3, che-11, hen-1, daf-2, daf-5, che-3, daf-10, unc-119, R13H8.3, dyf-11, daf-18, daf-26, dyf-4,
daf-3, daf-12, che-13, 21ur-13012, dyf-7, dyf-5, osm-5, math-33, din-1, bec-1, bus-19, R13H8.5, dyf-6

Set: dauer defective WBPhenotype:0000013
